Organism: Mus musculus
Source: Gene Ontology annotations
Aspect: biological process
Evidence codes: IBA biological aspect of ancestor; IDA direct assay; IEA electronic annotation; IGI genetic interaction; IMP mutant phenotype; ISO sequence orthology; TAS traceable author statement

Genes annotated directly (12):
- Acat1 (acetyl-Coenzyme A acetyltransferase 1): involved in, IEA; ISO
- Acot7 (acyl-CoA thioesterase 7): involved in, IEA; ISO
- Coasy: acts upstream of or within, IDA PMID:11980892; ISO PMID:11994049 | involved in, IDA PMID:11980892; IEA; IBA; ISO
- Dcakd (dephospho-CoA kinase domain containing): involved in, IEA; IBA
- Pank1 (pantothenate kinase 1): acts upstream of or within, TAS PMID:12095680; IMP PMID:20559429; IMP PMID:22815849; IDA PMID:16040613 | involved in, IDA PMID:10625688; IGI with Pank2 PMID:22815849; IEA; IBA; 1 more
- Pank2 (pantothenate kinase 2): acts upstream of or within, IMP PMID:22815849 | involved in, IGI with Pank1 PMID:22815849; IMP PMID:24316510; IEA; IBA; 1 more
- Pank3 (pantothenate kinase 3): acts upstream of or within, IDA PMID:16040613 | involved in, IEA; IBA; ISO
- Pank4 (pantothenate kinase 4): involved in, IEA; IBA
- Ppcdc (phosphopantothenoylcysteine decarboxylase): involved in, IBA; IEA; ISO; ISO PMID:36564894
- Ppcs (phosphopantothenoylcysteine synthetase): involved in, IBA; IEA; ISO; ISO PMID:29754768
- Slc25a16 (solute carrier family 25 (mitochondrial carrier, Graves disease autoantigen), member 16): involved in, ISO PMID:11158296
- Slc25a42 (solute carrier family 25, member 42): involved in, ISO PMID:36316571

GO term: coenzyme A biosynthetic process
The chemical reactions and pathways resulting in the formation of coenzyme A, 3'-phosphoadenosine-(5')diphospho(4')pantatheine, an acyl carrier in many acylation and acyl-transfer reactions in which the intermediate is a thiol ester.
Identifier: GO:0015937
Synonyms: CoA biosynthesis; coenzyme A anabolism; coenzyme A biosynthesis; coenzyme A formation; coenzyme A synthesis
Parent terms: is a coenzyme A metabolic process; is a sulfur compound biosynthetic process; is a purine-containing compound biosynthetic process; is a nucleoside phosphate biosynthetic process
